Organism: Sus scrofa
Source: Gene Ontology annotations
Aspect: biological process
Evidence codes: IEA electronic annotation

Genes annotated directly (1):
- SARM1 (sterile alpha and TIR motif containing 1): involved in, IEA

GO term: negative regulation of MyD88-independent toll-like receptor signaling pathway
Any process that stops, prevents, or reduces the frequency, rate, or extent of MyD88-independent toll-like receptor signaling pathway.
Identifier: GO:0034128
Synonyms: negative regulation of MyD88-independent TLR signaling pathway; negative regulation of MyD88-independent toll-like receptor signalling pathway
Parent terms: is a negative regulation of toll-like receptor signaling pathway; is a regulation of MyD88-independent toll-like receptor signaling pathway
Regulates: negatively regulates MyD88-independent toll-like receptor signaling pathway
